Curated Gene Ontology annotations of one organism
Evidence codes: ISS sequence or structural similarity

glycerol kinase activity (molecular function, GO:0004370)
- glpK (Glycerol kinase): enables, ISS

protein homodimerization activity (molecular function, GO:0042803)
- hemF (Oxygen-dependent coproporphyrinogen-III oxidase): enables, ISS

transaldolase activity (molecular function, GO:0004801)
- tal (Transaldolase): enables, ISS

glycerol metabolic process (biological process, GO:0006071)
- glpK: involved in, ISS

Organism: Pseudomonas putida GB-1
